GO term: positive regulation of endothelin production
Species: Rattus norvegicus
Database: Gene Ontology annotations
Description: Any process that activates or increases the frequency, rate or extent of endothelin production.
Identifier: GO:1904472
Synonyms: up regulation of endothelin secretion; up-regulation of endothelin secretion; upregulation of endothelin secretion
Parent terms: is a positive regulation of cytokine production; is a regulation of endothelin production
Regulates: positively regulates endothelin production
Aspect: biological process
Evidence codes: IMP mutant phenotype; ISO sequence orthology

Genes annotated directly (3):
- Sulf2 (sulfatase 2): involved in, IMP PMID:30470661
- App (amyloid beta precursor protein): involved in, ISO
- Ager (advanced glycosylation end product-specific receptor): involved in, ISO
